# Gingival_fluid

Organism: Homo sapiens
Source: Enrichr library Jensen TISSUES
Set type: genes or proteins expressed in a tissue or cell type
Resource: http://tissues.jensenlab.org/

Genes (23):
A2M, BGLAP, CAMP, CD79A, CRP, CXCL8, ELANE, GUSB, HPVC1, IL10, IL1A, IL1B, IL6, MMP1, MMP8, MMP9, SERPINB2, SERPINF2, TIMP1, TNF, TNFRSF11B, TNFSF11, UBE3D
